leukemia, acute myeloid, susceptibility to
Homo sapiens, GenCC gene-disease validity submissions

Identifier: MONDO:0100173

Genes (1):
- FLT3 (fms related receptor tyrosine kinase 3): limited (autosomal dominant, ClinGen) PMID:7630197 PMID:10698507
